# Hormone

Organism: Homo sapiens
Source: Human Protein Atlas

Genes (99):
GCG, UCN, C1QTNF12, GFRAL, ADM2, TRH, UTS2B, GDF15, FNDC5, ADM, GHRL, LHB, MLN, PTH, CALCA, NPPB, UCN3, CGB5, INHBE, INSL3, GPHB5, GIP, COPA, IAPP, INHA,
CGB3, SPX, BGLAP, METRNL, INHBC, CGA, RLN2, FSHB, VIP, PRLH, THPO, NPPA, UTS2, OXT, SST, PRL, KL, CGB1, ERFE, CALCB, IGF2, APLN, CORT, INSL6, UCN2,
GAL, APELA, RETNLB, INHBB, AVP, CCK, POMC, GAST, TG, INS, TTR, CGB2, CGB8, GPHA2, CRH, OSTN, ADCYAP1, ANGPTL8, EPO, FBN2, INSL5, PMCH, PTHLH, HAMP, INHBA,
CSH2, CSHL1, CCN3, PYY, TSHB, STC2, GALP, GH1, PPY, TOR2A, RLN1, NPPC, C1QTNF9, ADIPOQ, INSL4, RLN3, RETN, GNRH1, GH2, FBN1, STC1, SCT, GNRH2, CSH1
